# long-chain-3-hydroxyacyl-CoA dehydrogenase activity (GO:0016509)

Organism: Homo sapiens
Source: miEAA, GO Annotations indirect mature

microRNAs (143):
- hsa-let-7b-5p
- hsa-miR-103b
- hsa-miR-1205
- hsa-miR-1226-3p
- hsa-miR-1227-3p
- hsa-miR-124-3p
- hsa-miR-1247-3p
- hsa-miR-1267
- hsa-miR-1271-3p
- hsa-miR-1273h-5p
- hsa-miR-1288-5p
- hsa-miR-129-5p
- hsa-miR-1291
- hsa-miR-1304-3p
- hsa-miR-1307-3p
- hsa-miR-142-3p
- hsa-miR-149-3p
- hsa-miR-155-5p
- hsa-miR-191-5p
- hsa-miR-1910-3p
- hsa-miR-1915-3p
- hsa-miR-1972
- hsa-miR-199a-3p
- hsa-miR-199b-3p
- hsa-miR-205-3p
- hsa-miR-2113
- hsa-miR-222-5p
- hsa-miR-24-3p
- hsa-miR-29a-5p
- hsa-miR-30a-3p
- hsa-miR-30b-3p
- hsa-miR-30c-1-3p
- hsa-miR-30c-2-3p
- hsa-miR-30d-3p
- hsa-miR-30e-3p
- hsa-miR-3116
- hsa-miR-3129-5p
- hsa-miR-3160-3p
- hsa-miR-3163
- hsa-miR-328-3p
- hsa-miR-340-3p
- hsa-miR-3614-5p
- hsa-miR-367-5p
- hsa-miR-3680-3p
- hsa-miR-3689a-3p
- hsa-miR-3689b-3p
- hsa-miR-3689c
- hsa-miR-3689d
- hsa-miR-3714
- hsa-miR-371b-5p
- hsa-miR-373-5p
- hsa-miR-381-3p
- hsa-miR-382-3p
- hsa-miR-383-3p
- hsa-miR-421
- hsa-miR-4252
- hsa-miR-4280
- hsa-miR-4284
- hsa-miR-4418
- hsa-miR-4423-5p
- hsa-miR-4466
- hsa-miR-4474-3p
- hsa-miR-4494
- hsa-miR-450b-5p
- hsa-miR-4537
- hsa-miR-455-3p
- hsa-miR-4638-5p
- hsa-miR-4684-5p
- hsa-miR-4698
- hsa-miR-4726-3p
- hsa-miR-4728-5p
- hsa-miR-4771
- hsa-miR-4772-3p
- hsa-miR-4793-3p
- hsa-miR-484
- hsa-miR-494-3p
- hsa-miR-5010-3p
- hsa-miR-507
- hsa-miR-508-5p
- hsa-miR-509-3-5p
- hsa-miR-509-5p
- hsa-miR-510-3p
- hsa-miR-5186
- hsa-miR-518a-5p
- hsa-miR-527
- hsa-miR-542-3p
- hsa-miR-548an
- hsa-miR-548aw
- hsa-miR-548c-3p
- hsa-miR-550a-3-5p
- hsa-miR-550a-5p
- hsa-miR-550b-2-5p
- hsa-miR-557
- hsa-miR-5692a
- hsa-miR-5698
- hsa-miR-598-5p
- hsa-miR-6134
- hsa-miR-615-3p
- hsa-miR-616-5p
- hsa-miR-633
- hsa-miR-6499-3p
- hsa-miR-6501-3p
- hsa-miR-6501-5p
- hsa-miR-6511a-5p
- hsa-miR-6511b-5p
- hsa-miR-6512-3p
- hsa-miR-6516-5p
- hsa-miR-661
- hsa-miR-6720-5p
- hsa-miR-6741-3p
- hsa-miR-675-5p
- hsa-miR-6764-5p
- hsa-miR-6771-3p
- hsa-miR-6775-3p
- hsa-miR-6779-5p
- hsa-miR-6780a-5p
- hsa-miR-6785-5p
- hsa-miR-6788-5p
- hsa-miR-6799-5p
- hsa-miR-6807-5p
- hsa-miR-6811-5p
- hsa-miR-6827-3p
- hsa-miR-6840-3p
- hsa-miR-6849-3p
- hsa-miR-6851-3p
- hsa-miR-6851-5p
- hsa-miR-6880-5p
- hsa-miR-6883-5p
- hsa-miR-6889-3p
- hsa-miR-7106-5p
- hsa-miR-7108-5p
- hsa-miR-744-3p
- hsa-miR-766-3p
- hsa-miR-7703
- hsa-miR-7705
- hsa-miR-7847-3p
- hsa-miR-7977
- hsa-miR-8063
- hsa-miR-874-3p
- hsa-miR-877-3p
- hsa-miR-887-5p
- hsa-miR-92a-3p
- hsa-miR-936
